GO term: eosinophil mediated immunity
Species: Canis lupus familiaris
Database: Gene Ontology annotations
Description: Any process involved in the carrying out of an immune response by an eosinophil.
Identifier: GO:0002447
Parent terms: is a myeloid leukocyte mediated immunity
Child terms with annotated genes: eosinophil degranulation (1)
Aspect: biological process
Evidence codes: IEA electronic annotation

Genes annotated directly (1):
- TRAF3IP2 (TRAF3 interacting protein 2): involved in, IEA

Further genes annotated to more specific terms (1):
CCL3
